Nurse_cell
Homo sapiens, Enrichr library Jensen TISSUES

Set type: genes or proteins expressed in a tissue or cell type
Resource: http://tissues.jensenlab.org/

Genes (19):
- ATAD5 (ATPase family AAA domain containing 5)
- ATG13 (autophagy related 13)
- BICD1 (BICD cargo adaptor 1)
- CD8A (CD8 subunit alpha)
- CREBL2 (cAMP responsive element binding protein like 2)
- INTS13 (integrator complex subunit 13)
- KCNQ1DN (KCNQ1 downstream neighbor)
- KLHL2 (kelch like family member 2)
- NOLC1 (nucleolar and coiled-body phosphoprotein 1)
- NUMBL (NUMB like endocytic adaptor protein)
- OTUB1 (OTU deubiquitinase, ubiquitin aldehyde binding 1)
- PIWIL1 (piwi like RNA-mediated gene silencing 1)
- PIWIL4 (piwi like RNA-mediated gene silencing 4)
- PRPF38A (pre-mRNA processing factor 38A)
- SEH1L (SEH1 like nucleoporin)
- STAU1 (staufen double-stranded RNA binding protein 1)
- TMX3 (thioredoxin related transmembrane protein 3)
- VILL (villin like)
- WDR4 (WDR4 tRNA N7-guanosine methyltransferase non-catalytic subunit)
